Set: Euteleostomi: Bony vertebrates (part 1 of 3)
Species: Homo sapiens
Database: Enrichr library HomoloGene
Set type: genes grouped by the oldest clade in which they have homologs
Resource: http://www.ncbi.nlm.nih.gov/homologene

Genes (6636):
RASGRF1, PIK3C2B, TCF19, AXDND1, CACNG6, PLCB3, LYSMD3, NRROS, WTAP, CRYZL1, GRB14, HOXD9, KLF7, ARHGAP11A, CHRDL2, EP400, FAM117A, TMEM106C, BRINP1, KCNS1, KLHL34, SLC25A33, TBC1D12, ACOT12, WNT8A,
LIN28A, TAPBP, SOX7, NEK1, MARVELD3, CSPG4, KCNQ3, CDH18, ATXN1L, F9, C8A, RNF215, MSX2, SFSWAP, OTOL1, RYR3, TXK, KRT84, HOXA13, NR1H3, PIP4K2A, SERP2, SLC25A52, BAX, CTDP1,
MAG, PTPN1, ID3, ZNF513, LMCD1, CFAP70, SERPINB1, EPPK1, BEND7, CCDC88C, ARHGAP42, CAMK2N2, LRFN2, FRMD6, ARL10, GNG3, PYY, CDIP1, MXD1, CCDC141, CPNE8, NOL7, TPRG1L, BTG3, ACAP1,
SPNS2, FANCG, MBLAC2, RSL1D1, BRAT1, KLHL24, RABEP1, SH3BP1, CFAP61, AS3MT, ATP13A2, F8A2, ACBD4, PLA2G10, TYW5, GPR183, SDHAF1, NEU4, WHAMM, PLGRKT, CLN8, EXD1, EPC2, PLAAT1, CEP41,
RAB1B, BDNF, A2M, PEAK1, ACIN1, MAP1LC3B, AMER2, S1PR5, SNX10, GLCCI1, PHYKPL, CERCAM, VSIR, PKNOX1, PRRX1, EHD2, TOR3A, SPECC1, PTCHD1, FBXO2, CDCA4, PIP4K2C, MTERF1, TTC39A, PPM1A,
MRPS18A, PHC2, PITPNA, FAM13C, RNF111, ZNF407, SUB1, TOMM40L, DMRTA2, NMRK2, MMP16, MYF6, AMIGO1, ST8SIA2, ITIH3, AXIN1, KCNJ11, SEZ6L, COL21A1, C6orf120, IQCH, ASB14, CFLAR, PLIN3, ZNF423,
TYK2, SEC23IP, CATIP, SMPD3, PIAS4, NCKAP1L, IER5, NR4A1, PI15, MAP7, CNNM3, CCDC169, IFIH1, APC2, MC4R, GAS2, FOCAD, PLD5, MAP2K5, ANKRD53, PWWP2B, GNAT1, DNAJC6, GPR161, SCAMP5,
CDK18, SACK1D, LHFPL4, ASB3, ASCL5, FDXACB1, DBN1, AGO1, FOXN4, SLC5A2, EDNRB, B3GNT2, MYL7, CAMK1G, CLDN1, HOXA10, MACC1, UBTF, TCERG1L, SH3PXD2B, TNS2, TBC1D8B, IRAG1, SERPINF1, BPI,
TRIP10, CEACAM20, ARHGAP23, HOXA5, PLEKHJ1, PYURF, VPS9D1, JPH2, BLTP3A, CCR5, NCBP3, LXN, POLR3GL, MRPS6, CBX2, EBF2, ANO9, CREM, G6PC3, RAF1, TACC1, CDH26, LSM4, KCNT2, ASIC4,
USP54, AGBL1, RHOQ, NLRC3, ATG9A, CEP19, EN1, FAM43B, NABP1, ID1, POGLUT3, MYOCD, FGA, FRMD5, HS3ST1, C1QA, POLR1E, BLOC1S2, BTN1A1, AGPAT4, TRIQK, MAP3K21, GATAD2A, TXNIP, USH1C,
TERB1, FSAF1, B4GALT6, PUS7L, CSTPP1, PRDM1, CYP27B1, ID4, SIX2, ZMYND12, SGSM2, NRARP, UBAP2, MBNL1, GPR119, HPSE2, GAB3, CPNE2, UTRN, NEURL1, ZMYM4, NPNT, C2CD4C, CA8, ANKRD52,
SECISBP2L, SECISBP2, MET, RICTOR, P2RY13, RALGPS2, ZNRF1, FFAR3, COL11A2, COMMD3-BMI1, CNNM4, IQSEC1, AOC1, AFF2, RGPD2, GYS2, CLDN15, EN2, WNT3A, PAXIP1, CD79A, EFNB3, IFRD2, DEPTOR, FITM1,
ZC3H11A, DPP6, VEGFD, POMGNT2, MYADML2, TIPE2, PLA2G7, DVL1, NDRG1, CHMP4C, PURB, PLOD1, SAXO4, CHRND, BRD3, MAP3K10, TOP1MT, CABLES2, CAVIN1, SKAP2, MAL, SIK3, KSR2, SYT2, RBPJL,
USP33, FBXO7, UBXN8, AMBP, CFAP68, SH3BGRL3, L3HYPDH, CHRNG, CC2D1B, CNGB3, CAMSAP2, E2F8, POC5, MFN1, RGS9, ITGB6, MAP3K14, NETO1, ZP3, PLBD1, DSG2, ZFAND3, ELMOD1, SOCS2, CACNG1,
OLIG2, GSTM3, ATG4C, ICE2, ARHGEF19, TMEM268, SLC39A10, ZBTB10, TCF21, TUBB1, P2RY12, CDC42EP2, VDR, PPP2R2C, GLOD5, APBA1, NR4A2, TBC1D17, RIPOR2, MED19, DRP2, CLEC3A, SPATA2, SREBF2, TRMT1L,
MMP15, MYOM3, SLC22A3, SENP2, MVP, OSBPL6, EFR3A, GPR132, LPAR6, NEK6, SLC15A5, PTPRQ, NCOA3, MRPL41, ZBTB33, CCDC191, NEDD1, PIP4P2, SELENOW, PAQR5, HOXA3, LZTS3, LIN7A, IHH, PPP6R2,
PARP12, TMEM158, LYRM4, NEMP1, CACNA1C, EIF4ENIF1, MORN5, CNTNAP1, TRPM5, DOK2, C1orf74, UCHL1, BMI1, ADRA2C, NPTX1, NUP58, KCNK6, SCN5A, HSD17B3, SCN8A, FYB1, NPAS1, KLHL12, PCDH7, ST3GAL5,
TAFA1, SYT7, FGFR1, MYOZ2, CEP152, SEMA3C, FANCE, NMNAT2, KCNIP2, CASP10, NMI, TTC33, RBM27, MYBL1, IL12RB2, DISP3, PTP4A2, SMOC1, CDK16, RFX4, LRRC39, RC3H2, OPRL1, TSPAN7, S100A10,
TSPAN12, SMARCC1, PRF1, SRF, RGS21, H1-6, SPEG, KCNG4, MYBL2, SAMD13, GHR, LPAR2, APOA1, ATL1, FGD6, PDGFRB, CTDSPL, F8A1, ANKRD2, PGF, SLC6A14, DMAC2, HSPB7, OXNAD1, LRP5,
ZC3H12A, ENTREP3, GPR142, LMBR1, MORN2, TSPAN19, SOCS5, TNNT2, CLEC10A, PMP22, RSPO2, GRK1, HAX1, ASPSCR1, RAP2C, SLC12A3, FHL1, ELF2, IRS2, CABLES1, WDR4, MRPL55, PTPN12, COL4A1, PPP6R3,
SMG7, STRA6, ATP11C, SCML4, TDRD6, PLEKHG5, TMEM9B, PHF14, EGF, C11orf58, FAM185A, CCNYL1, LOC102724770, DUSP8, UBE2E1, SMARCA4, OGN, LAPTM4B, CRYGA, EXOC3L2, URI1, RRAS, FTO, ZBTB14, FRMPD4,
NAT1, ARSG, GPR75-ASB3, TMEM256, IQSEC2, TIMM8A, ZBTB34, C5orf34, TLR9, EGR3, HTR1E, MRPL1, PCM1, ADCY6, FNIP1, TBC1D10C, WSCD2, TMEM17, CAVIN2, MCL1, MAPK6, SLC31A2, PSIP1, PCDH17, NOL4L,
ACBD5, MINDY4, MRPS17, PYGO1, FBXO28, MACROD1, ZNRF3, KXD1, NCOA6, UST, TLNRD1, SKA2, TNFRSF14, IL12B, CLDN9, CDKN2D, TMEM236, LRRK2, GSE1, EXO1, GFPT1, NR6A1, RGPD8, CFAP46, FANK1,
CHST8, WDR90, WIPI1, ASB1, CLIP1, TNNI1, RNF169, DAG1, CRYBA1, FOXM1, SUCO, FZD3, GAS6, COLGALT2, ACSM3, GDPD1, PKMYT1, NATD1, MRPL35, ALKBH5, RNF5, OSBPL11, LIN37, WDCP, KLHL26,
PKD1, FGFBP3, RAPGEF3, TTC29, POLB, NTN4, AQP7, BBX, SLC16A4, MPP4, MAP3K1, CCDC66, BARHL1, LGI3, DGCR2, C20orf96, CHUK, DIO1, ADGRA2, SLITRK2, CNGA1, CDYL, TSHZ1, ABI1, SEMA3E,
GDAP1L1, CYB561D1, ZIC3, AVP, PHACTR1, SEMA7A, TEPSIN, TUSC2, TBC1D30, SLC6A8, CASR, BLCAP, C1orf21, NPC1L1, NAA38, SLC2A14, PARPBP, YBX1, C21orf91, INSM2, FFAR2, VEZF1, BCR, HAS1, RGL2,
LCAT, NPAS4, P2RY11, SCX, SCARA5, ARPIN-AP3S2, PNPLA6, INPPL1, RBCK1, EPS8L2, C12orf57, DNASE1L3, TBC1D14, HECW1, CCR9, XK, CLEC3B, WNT8B, MYBPC1, NDUFB6, EPDR1, ZCCHC24, CEP63, HBE1, NAA80,
IFT25, TMEM178B, RAPH1, FLRT3, ONECUT2, METTL21A, GPR139, ZRANB2, TANC1, SATB2, LECT2, LAMTOR1, VTI1B, SULF2, FAM114A1, ARPC5L, ANKRD37, TMEM255A, MMP21, CKB, FAM8A1, CRTC1, SLC29A2, SRMS, SNX29,
F2R, STYK1, TERT, ART4, TCIRG1, E2F4, LHX5, MCAM, GC, ADPRHL1, MAFA, NRP1, MST1R, MRPS27, HOXC10, EIF4G3, KCNH4, CAMK4, MAP3K9, TBC1D1, DTL, CHST15, GPR19, ZNF335, NUDT16,
PLPPR3, ABRAXAS2, EMP2, CDC37L1, STX19, SLC22A6, PHF1, TRARG1, WAC, ALS2, LETM2, NUDT17, HCN1, SAP130, MDFIC, ARHGAP18, CRTAM, LAMC2, CTBS, TPRG1, EEIG2, SERPING1, MPHOSPH6, HIPK3, TMED6,
UBXN10, HCK, G2E3, THAP11, KANSL1, MTERF2, NCOA7, NIPAL3, COPZ2, AMIGO3, ZNF532, SPIDR, ITGA10, TMEM126A, E2F2, MYBPC3, PRDM5, FAM171A1, NPTX2, PPARGC1B, VSIG10, CNTN2, C1GALT1C1, TMEM218, FAM131C,
LOC400499, TSPAN3, DAP, FBH1, C19orf47, P4HA2, CYGB, NSMF, ARL5B, UBXN11, KIAA0825, HNF1A, DNAJC27, GABRG3, NR2F6, PLCH1, SETD9, TAB3, PRSS57, COXFA4, CDKN2AIP, VIPR2, DCSTAMP, TMEM132C, EYA2,
CBY1, SERPINB6, UBE2L3, SIPA1L1, FSIP1, MED9, DIP2A, HES1, CASP8, TMEM168, POMGNT1, FGB, CPNE4, GCM2, TERB2, TMED3, KMT2E, CYTH2, CEP120, CLRN2, TRPC5, EPN3, IGSF5, C7, TRIAP1,
GAB2, SERTAD2, MARCHF8, ACAN, GALNTL6, CHRM3, BPGM, ADGRL1, IL11RA, ELOA, MASP1, RASAL2, SKA1, TPBGL, TBC1D31, KLHL2, TANGO6, MGMT, CIITA, CHRM5, HOXB1, ZDHHC11, KLHL14, TNFAIP6, RGS22,
LCA5, CRYGC, TFAP2C, OSTN, CBX3, DEPDC1, LOC649330, SYCP2L, CCNI, FGFR4, ISLR2, LRRN3, BNIP3, GPR180, LRCH1, FAT2, C2, RLIM, HOOK2, NUP50, STX1B, GRHL3, PDZD11, CLDN3, CTC1,
RGS4, NACC1, DNASE1, EP300, ERF, KICS2, LONRF2, PHF24, RELA, CAMTA1, ATOX1, CDC50B, MLLT10, RGCC, CITED1, TMEM87A, VIP, ZMYND8, PIK3R5, PLXNB2, RGS18, SP1, CHRNB4, E2F1, ADGRV1,
VAMP3, REEP3, TMIGD1, RARA, GRHL2, STRN, MYL10, NAPB, PLCXD1, CEP43, CARD14, FAM167A, VMO1, ARHGEF10, TNPO2, S1PR2, MIA2, ARL16, KPNA3, PRMT8, LOC391722, ZFP36L2, ADAMTS8, KLHL28, ITPRIP,
CCDC24, ZFYVE28, HNRNPU, LOC102724023, EIF4E3, IL13RA2, SH3BGRL, CLMP, TRAK2, CDH2, PITX1, TNNC2, PLPPR2, RNF150, FAM219B, HDAC10, ST6GALNAC5, NANOS3, WDR54, GCGR, RCN3, LZTS1, CHRNA5, PARP3, SLC35G2,
WASHC2C, RASA4, COMMD2, NDUFB11, LRRC34, CLDN5, AOPEP, SELENOP, ZPLD1, LRRC31, GFRA1, CEP97, BATF3, SINHCAF, RNF26, TEF, RTKN, ALKAL2, TECPR2, TESC, RNF17, LAS1L, MN1, PTGS2, ALG13,
PPP1R21, APCDD1L, CTNND1, CCDC134, ATAT1, HSF1, CCBE1, IRF1, CMTM3, FLVCR1, TMEM47, SSTR1, SMG6, GABPB2, SLC61A1, GRN, TGIF1, SMIM12, SNRK, FSTL3, AGT, GBP1, FAM221A, ATR, CNKSR3,
IPO8, TNFAIP2, VIM, GNG7, B3GALNT2, XCR1, IRAG2, NOD1, SYNDIG1, ZNF609, ZBTB43, GRAMD1A, UQCRH, ACTMAP, ADAMTS13, CTCF, APBA2, COL22A1, GPR25, NGFR, TRPM7, C1QL3, AFTPH, RAB3D, GLIPR1,
SAA1, P2RX2, PRPF38B, MTMR1, SHLD2, PARP9, ZNF148, DNAJC24, SCG2, NTRK1, SLC22A7, CALCOCO2, NAGPA, SPCS1, CLDN17, AP2A1, MYADM, SQSTM1, PRSS35, BRMS1, YIPF2, GMPR, NCALD, DYNLT3, MAP3K12,
ATG13, ITGB5, GPR17, MED29, TAF5L, BGN, VGLL3, ZC2HC1A, DAPP1, SP2, GNPTG, SNAP23, CENPQ, TAF6L, ST6GALNAC4, FBXO42, DDAH2, TSTD1, MLLT1, GJB7, RUMY1, C11orf96, ERC2, LRRC71, COL9A3,
NPAS3, LRRCC1, SNX24, HS3ST2, RPS6KA6, ZC3H14, LYSET, UBN2, DLX2, STARD5, KIF6, ACSL6, SLC5A11, NDUFC2, RIPK4, LUM, ANKRD34A, NEMP2, HES6, ANKMY1, PPP2R5B, IGFBP1, ADARB2, LGALS1, TNFSF12,
SPRY3, P2RY8, STK17A, ATP2A3, PDHX, CRACR2B, PPP1R37, TNIP2, SPRED1, GDF10, NRSN1, SLC22A17, MFAP3L, PTF1A, ANKHD1-EIF4EBP3, DPM3, MDGA1, CCDC157, CWC25, RBM34, VSIG10L, SLC8A2, DAPK3, INSIG2, FAM3C,
RGS5, RBFOX1, MYCL, CRYBB3, MYO15A, PSD2, MCMDC2, KIAA1328, ZC3HC1, COL25A1, GINM1, HPS5, SLITRK4, DOCK8, NDUFA3, BIN1, PAK6, ORAI1, CSF3R, NFATC2IP, TIPIN, COCH, PAX5, PRKCQ, TAF1B,
FNDC3B, GAS1, CACNG7, F8A3, PEX1, GDPD2, PJVK, PDE4A, IRF4, S1PR4, TAAR1, FASLG, COL1A1, GUCY1A1, PTPN18, CCDC57, CNNM1, GRB10, TTLL7, LYSMD1, HNRNPUL1, PDLIM4, GCA, ALAS1, HBZ,
GLI2, OTOP1, FHIP1B, KIF16B, ADRB3, INPP5E, SNAP91, NIBAN1, SACK1B, SOX6, TAL2, NKX3-2, SLC35D2, SLC48A1, ABHD10, IL10RB, FKBP1B, SIRAL1, TTC7A, PPP1R3C, LNX2, PLEKHM3, MYH4, L3MBTL1, KDM3B,
ARHGAP21, USP1, LAMP1, YES1, TACR1, NINJ1, FARP1, VOPP1, RSAD2, TRPV6, CD93, TLR2, SHROOM2, SH3BGRL2, ANKS1B, NLRX1, RBBP9, PIK3AP1, TRIM46, SLC23A3, FGF5, ANXA3, CRKL, NKD2, BARD1,
CEP85L, ADD3, BOLA3, DRAP1, LRRC8A, HIF1AN, MYO10, TTI2, EPS8L3, OVCH2, GJB1, PLPP7, ANKRD55, SLC39A8, TXNDC11, TNK2, GALNT16, ELFN2, GLE1, VAX1, EHBP1, PLEKHA5, TMEM114, CNR2, GJA1,
MACROH2A2, PIK3R6, BCAN, ITLN1, MYMK, MST1, CHD3, ITGB1BP1, METRN, TNFSF12-TNFSF13, CCM2L, DUSP10, SHE, MCRIP2, GMNC, HEPACAM2, KPNA7, BHLHE22, GPS2, BICD1, IQCJ-SCHIP1, LINGO3, ATXN10, SYNM, ZNF438,
RNF20, PATL1, ASTN1, TMEM26, CFAP107, NDRG4, NRF1, SOCS3, ITM2C, PPP1R27, ANKRA2, ARRDC1, PNOC, MYL12A, TBX4, DTHD1, ANO7, PDE4DIP, WDR13, SEMA4C, B3GNT5, NKPD1, PTGFRN, GAL3ST3, RAD52,
NAMPT, RDH10, CNR1, FUOM, HYAL4, NCF2, TMPRSS7, ITGB4, MAML3, TRMT61B, ZDHHC7, CCDC174, PDLIM2, ST14, CYP7A1, WDR77, NINJ2, SESN1, HDAC8, GRAMD2A, SGCZ, GATAD1, C17orf75, TSPAN15, FOSB,
LPIN1, AJAP1, FTH1, IRF2, ASPHD2, RALYL, IFIT5, ECM2, HCN4, ZNF592, NR1H4, SH3BP4, PSD, PAPPA2, HIF3A, PDE6B, GOLIM4, TAOK3, NBN, TFPI2, FSHR, TEAD3, LTO1, TMED1, CDH16,
B3GNT9, RB1, ZNF385A, SLC9A3, MPZL2, GAMT, IRF9, TYSND1, STIM2, GABRG2, RBM4B, NUFIP2, FEZF1, SERINC4, HACD4, NAIF1, CKM, P2RX1, C18ORF21, SCG5, DMRT1, FOXO1, TAGAP, E2F3, ARAF,
BRDT, CUTA, WNT9B, CDH17, AGTPBP1, GRIPAP1, ZNF668, PHLDA2, KIFC3, SIM1, TEDC1, LPAR1, ARSA, OCSTAMP, ITGAE, MBIP, SLC33A2, SLC25A18, FBXO34, ZNF507, CCNT2, TMEM127, RALGAPA2, ABCC8, HS3ST4,
MEIG1, FAM43A, DFFA, RUFY1, ZBTB16, CA12, SEC62, GUCY2D, CFAP100, OLFM3, ETFRF1, ADGRD2, ETV7, RIOX2, ADAMTS10, BBOF1, PAFAH1B3, RNF166, TRPV4, NALF2, DUSP16, MFGE8, GRIK3, AMBRA1, TRIP6,
HMX1, ZEB1, RGPD6, C1orf159, SNTG2, CD53, THEMIS2, GPR45, FOXO3, ARNT2, NR0B1, PLA2G4A, JAG2, SLC4A8, UACA, FAM120B, MYOD1, PRTFDC1, UPF3A, CMKLR2, CCDC9, SESN2, PDRG1, M6PR, BRI3BP,
TMEM186, SLC19A1, DMBT1, CFAP300, JARID2, PDIK1L, SEM1, PLEC, OXR1, ZBTB17, ABHD6, MICOS10, FCGBP, RAX, RPE65, SURF6, WASF3, FBXW2, KCNK15, POU2F1, TBKBP1, LENG9, SMAD6, MAB21L3, STS,
KLHL15, SAMD12, KANSL1L, RASSF2, ENKD1, HOXD12, GRM1, RPP40, FABP3, RMI1, SCARF2, NBL1, TOB1, PRLR, TMEM259, HSPB2, SUMF2, MRPL57, RBP2, HEPHL1, NCKIPSD, EEF1E1, RNF151, EGR2, NAV3,
FRRS1L, LRCH3, CERS4, ILDR2, SNX22, RPRM, RNF19A, IFT27, CFAP119, MOB3C, C1D, KRT18, C22orf23, MICAL2, SH3PXD2A, HTR6, OTX2, APCDD1, TAMALIN, KCNJ1, MC1R, GP5, BATF, TMEM185A, MTHFD1L,
LIMA1, USHBP1, FXR1, WDR91, TMEM131, RHOF, TFAP2B, PIK3C2G, SCN2B, COL1A2, RADX, GPR85, SLBP, TSPAN4, STARD3NL, TIFA, HNRNPD, CNTNAP4, COL6A6, AUTS2, DIO2, PRR16, OLAH, GNA15, LRRC7,
NKIRAS2, VSX2, PDGFRL, CMTM8, ADGRG6, TIE1, ENPP7, DTNA, NPY, SELENOS, REEP6, CPNE7, ATP6V0A2, RNF130, CCDC69, GCNT4, AMOTL2, IL17RD, LPAR3, TGM6, ERC1, CEP20, NXPE3, CLCN5, RSPH10B,
XAF1, ZBTB37, OXTR, LRIT3, SERPINA9, STK35, SLC1A4, RAG1, ADORA2B, CREB1, TPST2, ACY3, COL6A1, PPARA, DSTYK, SYNJ2BP, ERBB4, NOS2, MC2R, ST8SIA6, CCNB1IP1, NBEAL1, DLEC1, MIEN1, FAAP24,
ITGA2B, EOLA1, GREM2, PSMB11, BEST1, RGR, ANKRD33B, BCL2L13, ATP8B1, TMED9, SIVA1, ITGA2, DENND2C, ELAVL3, TMEM97, TBX15, CCDC171, CRB1, DIPK1C, WWC3, EVI5L, TNFRSF1A, FOXA2, EVA1B, ZNF570,
DTX2, MAPK8IP1, CLUL1, IRAK3, GDF3, BTC, SAV1, CRH, DCHS2, KCTD14, CDHR1, TSHZ3, RNF122, BCL2L1, FABP6, TMBIM1, RPRML, FAM168A, TENT4B, FLRT1, CELF3, RCCD1, WDR93, PTPRO, DIXDC1,
TLN1, PLEKHB2, INSIG1, P4HA3, TAF1A, SEPTIN3, CHRM2, NTSR1, IGLON5, SEPTIN12, SP7, PRPH, RNF181, TRAPPC14, HOXA11, NSL1, ZXDC, PTPN21, CENPU, LRATD1, MAX, RELN, TENT5D, ANKS4B, ELMOD3,
CIMAP1C, NDP, PKD1L1, MIER1, MFSD6L, TRPS1, TEX30, EFNB1, CLDN19, APTX, ATF6B, TMEM240, ARHGAP45, RIMS3, SALL3, NECTIN4, NDUFA7, TMEM116, ABLIM1, GBGT1, PLXNA3, SUSD6, SYT14, GRSF1, PTHLH,
DNTT, NKAIN2, EML1, HTR3B, TTC3, PGBD5, GABRA2, DEGS1, TTYH1, ANKH, BTN3A3, KRT15, FAM53C, RIC8B, SLMAP, MZT2B, RIMOC1, THRA, LOXL1, VGLL4, SFR1, NRBP2, BCL10, VIPR1, ACYP1,
MPDZ, TMPRSS13, FAM199X, CEP112, CFAP418, STEAP4, TNIP1, RWDD3, OTOA, LRRC61, FASTK, TTC9B, CADM2, ZNF281, CCDC80, ARHGEF38, MTMR14, GPBP1L1, NEUROG1, ARHGEF4, ALK, DNAH1, SLC7A10, TTR, ZBED1,
RTN4R, CCDC106, DYNC1I1, SH3BP5L, MFF, SATB1, LRP2BP, EEIG1, TLR7, HDAC7, CORO2B, RIPK3, GATA2, POC1B, GIGYF2, AKAP11, LRRC4C, SUGP1, NTNG1, HOXD10, RXFP3, GABARAP, CAAP1, ABTB3, RMI2,
C1orf146, SLC25A43, FERMT1, OPRD1, LHFPL6, BMP4, TNFRSF21, GRIN2B, KBTBD7, INPP5D, FGF8, MAST2, UTS2R, KIAA0513, PLEKHM2, GNG10, PTPRC, CSGALNACT2, MYH11, LRG1, NEFL, C8orf76, TMEM150A, ARRB2, TSPEAR,
BABAM1, TMX4, TEX264, EXOC3L4, NTRK2, ITGBL1, DPYSL3, CNTD1, FADS6, SPIRE1, CLCN1, MAP3K5, MYBPC2, MTMR3, ACOD1, RSF1, EML3, FOXG1, KPTN, FAM171A2, PROS1, NFKBIE, SPDYA, PSMG4, FAM76B,
CAPRIN2, HMX3, ARPIN, TLR8, OCIAD2, CHST14, TESK2, KCNH8, LAMB1, SLC9A1, C8orf34, HECTD3, DMRT2, NUMBL, TUT7, PPP1R1C, C8orf74, SUPT7L, RNF212, LIX1L, WDR17, KLHL21, ACVR2B, MISO1, KCNA4,
MTBP, SYNE2, CCDC126, TMEM72, FBXL19, GABRB1, TCP11L2, CYTH4, FAM20A, ORMDL1, STARD8, PRDM2, BEGAIN, RHOG, TTBK1, PXDC1, LRRN1, PADI2, FZD10, RPL39, RNF222, KLHL32, MSC, LTB4R, HYLS1,
ZFYVE21, ARMC3, CYP4B1, MRPL52, EFCAB7, CACUL1, ASPA, DKK2, LRP3, MYOG, BCL9L, CCDC181, RXYLT1, ORC1, ZC3H10, CSRP1, BHLHE23, KCTD13, RFX6, CXCR5, TRIM37, JAGN1, ABHD8, WASF2, STOX2,
XKR9, FEZF2, KLHL42, PHEX, MEI4, LIMD2, SLC22A2, CASZ1, FAM163B, OLFM2, RAB3IP, TDG, HMGB1, CDR2, IKZF5, RPH3AL, TJAP1, RNLS, WEE2, GDF2, LRRC72, ATP6V0E1, KCNIP3, ASPM, STX10,
TNFRSF19, COX7A2L, CNGA4, KLHL38, SNCAIP, SSNA1, EIF2AK2, CMTM4, FGF2, SYDE1, AGAP2, BBS12, ZMAT4, CPN1, SLC60A2, NPHP1, ANO6, TECTA, FXR2, NPHP3, POLN, TDRD3, SPOCK2, TXLNG, TMEM237,
KLF15, SORCS2, CASKIN2, CFAP263, CIRSR, UBE3D, ARV1, PTPRR, CLDN7, RIT1, EPHB4, TMEM117, MYRIP, SPATA4, CACFD1, PREX2, CES1, FBXW10, GFI1, FAAP100, ZMAT5, DHRS13, GOLGA3, DMBX1, ADAMTS1,
GPR148, ITIH4, FAM78B, SNX15, KDR, NEIL3, ARHGEF11, NFYA, CA13, NRP2, SLC5A6, KAT14, FKTN, SLC35A4, MTFR1L, AIPL1, FRMD7, SPRY1, PPIP5K1, SCRT1, FAM234A, CAMKV, MDM2, RNFT1, TSPAN31,
DYRK1A, TSHZ2, CIMIP5, TRAF3IP3, TANC2, NHSL1, HVCN1, PYGB, SYT13, ZDHHC12, EPHB2, SERPINE2, CFAP90, NUMB, HNF1B, CNTN1, ATMIN, SYNE3, HEYL, LTBP4, BTBD16, MIGA1, GOLGA1, SLCO1C1, SPINT2,
STAT1, APBB1IP, MATCAP1, LRRC69, FKBP7, ZNF142, CDKN2A, KCNF1, ZCCHC7, TTN, ADTRP, COL8A1, MYO16, RETREG3, RNF38, DPF2, MEOX1, GRM4, CLTRN, RSAD1, WASF1, C1QTNF1, PDX1, ADGRA3, CRELD1,
ITK, CRABP2, WIPF2, BRWD1, GDF5, PAQR9, RNF44, TMCO6, GJD2, HECTD4, ESPNL, LRFN1, LOC388210, WAS, TRIM3, OTUD7A, FLNC, TEFM, ZNF512B, CALB1, MIMS1, STAMBPL1, BRI3, VAPA, TEN1,
RASGRP2, NFIX, TWIST2, PLPPR4, ERG, UBXN7, TMPRSS15, EIF4EBP3, ARHGAP4, DOCK5, OCM, GNE, RAB13, CCN4, ZNF367, SLC5A10, TRIM54, LRRFIP1, BLNK, GSX1, KCNB1, KCNJ6, SLF1, RHCG, CCDC32,
CHCHD3, COMMD8, PIGX, ADGRG3, TRIM13, TSPAN10, SMC1B, CCDC88B, KANSL3, ARL13B, MFAP2, MTA2, SORCS1, DLGAP5, CLDN11, AKIRIN1, VMAC, GABRR1, SEMA3G, ZNF341, LYSMD2, TMEM187, IGFBP3, RP11-503N18.1, UBL7,
EWSR1, ZFYVE26, TBCCD1, TLR5, CHCHD6, MICOS13, FILIP1L, TERF2, THAP3, ANGPTL4, CIMAP1A, GJB4, STN1, DCDC2, CLIP3, FGF10, FOXE1, ANKRD40, PDE3B, SARNP, JMY, PTGER4, MYB, MPP2, KCNN2,
XYLT2, RNF144B, CDKN1B, PER3, ZDHHC4, ARGLU1, DENND4C, TRIM16, NEXMIF, TRABD2A, SSH3, RALB, CKMT1A, FAM181B, PPFIBP2, LY86, PHAX, KIT, NDUFA1, ERLIN1, PTPRF, SHBG, CDK4, RBFA, PRR18,
SELENOH, ADAMTSL3, FBXL3, FOXP4, GANC, HGF, PCDH10, SP5, PARD3, KBTBD4, TNRC6B, ZFYVE9, GRK6, MRC2, C2CD3, CCDC136, MPZL1, ARAP1, HSD17B2, TMEM45B, CSNK1G1, CACNB2, DYNC2I2, PIDD1, PGM2L1
